Set: TMEM108-AS1
Species: Homo sapiens
Database: Enrichr library lncHUB lncRNA Co-Expression
Set type: genes whose expression correlates most with the named gene across public RNA-seq samples
Resource: https://amp.pharm.mssm.edu/lnchub/

Genes (100):
POU5F2, CFAP54, OCLM, KCNQ3, LPP, ZNF407, KRABD5, SPATA31G1, TAS2R4, ALG10, TRIM13, TAS2R31, ZNF460, USP34, NEBL, ZC3H6, ATXN1, RALGAPA1, MTX3, TEX47, ZNF484, ANKRD61, ZNF124, ZBED6, EVI5,
FAM227A, SFT2D2, MBD5, VPS13C, CATSPERT, TAS2R20, AGO2, XRN1, ADAM20, TAS2R13, GPR52, VMP1, TAS2R3, CLOCK, GDAP2, BIRC6, SPDYE5, ZBTB37, KCNRG, TAS2R50, SLFN5, ANKRD36B, ANKAR, ZNF493, TAS2R43,
NUP210L, HELZ, BRWD1, ALMS1, SLC9C1, ZFHX4, NOTCH2NLA, ZSCAN23, GLS, SNX13, RGPD6, RC3H1, USP45, MAK, RO60, HOOK3, RNF19A, ZNF91, KMT2C, GPR82, TAS2R19, TAS2R46, WFDC13, GCNT7, ANKRD36C,
KIAA0825, ZNF678, PLEKHA3, PHC3, ZDHHC21, RBM12B, SPATA6L, HAPSTR1, MED13, WDR74, ARL13A, AGO3, ANKRD36, VPS13B, SPINT4, MAP3K2, ZNF451, UBN2, TAS2R30, CCDC7, CDR1, WDPCP, UBE2W, CPLANE1, ATAD2B
